Organism: Homo sapiens
Source: Harmonizome dataset CCLE Cell Line Gene Mutation Profiles
Set type: cell line
Association: gene-cell line associations by mutation of gene in cell line
Measurement: gene mutation by hybrid capture sequencing

Genes (93):
OBSCN GRIA3 TP53 NUP210 RPS6KA6 PRKDC FN1 SACS KLK7 CDK11A MAPK14 PAX3 CHD8 SSU72 RECQL4 LATS2 GUCY2C ETV1 NFIA FOXO4 FGFR3 NEK3 RIOK1 MAP2K1 TGFB2
GLI3 IRS1 AAK1 DST NCAM1 TLR9 WT1 CSMD3 MSH3 ALPK1 CDX2 DUSP6 MAML3 DDR2 EDN1 POU5F1B EIF4A2 AKAP12 ADGRG4 FLT3 DPYD AXL BUB1B CHEK2 CLTCL1
PIK3C2G NR3C1 TTN EGF KAT6B STK31 STK25 PRKCA FLI1 ZNF423 SNX19 TAF1 FER RPS6KA5 AURKC CEP43 TP63 CPAMD8 NPRL2 ALPK2 MLF1 XPC AFF3 GAS7 SEPTIN9
NR1H2 ILK OR4E2 CHD1 ERCC5 FOXP1 TRPS1 HNF1A GPC3 EPHA6 NUP214 HOXD11 ATP13A5 DGKB VEGFC GLI1 TRIM37 NPR1

Set: RMUGS
cell line derived from ovary (Cancer Cell Line Encyclopedia)
